Cyclobenzaprine hydrochloride
Homo sapiens, DSigDB

Evidence: approved drug, PubChem bioassay activity

Targets (11):
- KCNH2 (potassium voltage-gated channel subfamily H member 2): Potency 10.0 uM
- DRD2 (dopamine receptor D2)
- CHRM4 (cholinergic receptor muscarinic 4)
- DRD3 (dopamine receptor D3)
- CHRM1 (cholinergic receptor muscarinic 1)
- ABCB1 (ATP binding cassette subfamily B member 1)
- DRD1 (dopamine receptor D1)
- HTR2C (5-hydroxytryptamine receptor 2C)
- TDP1 (tyrosyl-DNA phosphodiesterase 1): Potency 14.581 uM
- CHRM5 (cholinergic receptor muscarinic 5)
- HTR2A (5-hydroxytryptamine receptor 2A)
